regulation of actin filament organization
Homo sapiens, Gene Ontology annotations

Any process that modulates the frequency, rate or extent of actin filament organization.

Identifier: GO:0110053
Parent terms: is a regulation of actin cytoskeleton organization; is a regulation of supramolecular fiber organization
Regulates: regulates actin filament organization
Child terms with annotated genes: regulation of actin polymerization or depolymerization (125); regulation of actin filament bundle assembly (102); regulation of actin nucleation (39)
Aspect: biological process
Evidence codes: IDA direct assay; IEA electronic annotation; IMP mutant phenotype; ISS sequence or structural similarity

Genes annotated directly (6):
- CSF3 (colony stimulating factor 3): involved in, IDA PMID:23001182
- C9orf72 (C9orf72-SMCR8 complex subunit): involved in, IMP PMID:27723745; IEA
- XIRP2 (xin actin binding repeat containing 2): involved in, ISS; IEA
- INPPL1 (inositol polyphosphate phosphatase like 1): involved in, ISS
- HAX1 (HCLS1 associated protein X-1): involved in, IMP PMID:23001182
- PIK3CA (phosphatidylinositol-4,5-bisphosphate 3-kinase catalytic subunit alpha): involved in, ISS; IEA

Genes annotated directly: involved in, IEA (7):
EVL FCHSD2 PAK1 PAK2 PAK3 PFN1 RGS4

Further genes annotated to more specific terms (232):
ARHGEF10L, SYNPO2, MIR214, PLEKHH2, PFN2, ARHGAP18, BAG4, ITGB1BP1, PDXP, WASHC1, ADD1, SSH1, ACTN2, PRKCD, ABI2, PFN3, RAPGEF3, INPP5K, NAA80, ARPC5L, NCKAP1L, CTTN, SH3PXD2B, MTSS1, KANK2,
TMSB4X, MIR149, SH3BP1, TMOD3, VILL, MIR21, SYNPO2L, TMOD4, SFRP1, BIN1, ARHGAP6, TMOD2, SSH3, CDC42EP5, NCK2, RHPN1, LIMA1, MTPN, GMFG, CARMIL3, WDR1, WASHC2A, CDC42, RASA1, CDC42EP3,
CAPZA3, WHAMM, BAIAP2L2, FERMT2, ALMS1, PPM1E, GMFB, TMOD1, TJP1, CCN2, CXCL12, SYNPO, LMOD3, GSN, SDC4, TRIOBP, PICK1, CDC42EP1, RNH1, VIL1, F2RL1, TWF1, PTGER4, CORO1B, LIMCH1,
TGFBR1, RAC1, ARPC5, COTL1, SORBS3, FLII, MIR20A, TENM1, SWAP70, CRACD, ESAM, FHOD3, WASH3P, CLASP2, CCL24, CD47, WASHC5, PRKN, LIMK1, LMOD2, SHANK3, RDX, ARFIP2, CYRIB, FLNA,
PLEKHG2, DNAI3, WASH2P, SSH2, CFL2, ABL1, WNT4, LMOD1, SEMA5A, ARHGEF15, WASHC3, FER, DAAM2, ACTG1, RHOA, ARHGAP40, PTK2B, WAS, AP1AR, S1PR1, CDC42EP4, CAPZA1, TAC1, FHOD1, OAZ3,
CDC42EP2, NRP1, PYCARD, CX3CL1, LATS1, ASAP3, CARMIL1, CARMIL2, WASHC2C, KANK3, CAPZA2, TACSTD2, WASH6P, LPAR1, EPS8, CLASP1, AVIL, TMEFF2, SNX9, HCLS1, S100A10, DLC1, ROCK2, ALOX15, HIP1R,
ARPIN, ARAP1, ADD2, NCK1, SMAD3, CGNL1, ASB2, ARFGEF1, WASF3, KANK4, PXN, CCDC88A, SERPINF2, TMSB4Y, MYADM, TGFB3, BAIAP2, TPM1, SHANK1, CCL21, APOA1, PPFIA1, EPHA1, CCL26, WASHC4,
CCR7, GPR65, RHPN2, RAB40B, NCKAP1, C15orf62, PRKCE, ADD3, ROCK1, SCIN, TACR1, PLEK, RHOC, PPM1F, RGCC, GBA2, CYFIP1, MIR138-1, ARF6, CAPZB, CTNNA2, VASP, CYFIP2, PHLDB2, KANK1,
TSC1, BRK1, F11R, RHPN2P1, FCHSD1, CYRIA, CORO1A, ARF1, WASF1, TESK1, SLC9A1, AMOT, SLIT2, CFL1, NF2, BAIAP2L1, ARHGAP28, CAPG, WASF2, MYOC, ARHGAP35, PIK3R1, TWF2, WASH4P, ARHGEF10,
HCK, SVIL, ARHGEF18, CCL11, ARFIP1, ABITRAM, PREX1
